Organism: Homo sapiens
Source: ChEA3 tissue library, hematopoietic
Content: genes co-expressed with the factor in samples of this tissue

Co-expressed genes (300):
RP11-441G8.1, SDCBP2P1, RP11-14I2.2, DCAF13P2, MT1P1, KRT8P30, HTR6, RP11-944L7.6, PAICSP3, PFN1P6, NDP, URAHP, OR51H1, KRASP1, SULT1C5P, OFD1P1Y, AWAT2, ABCD1P2, RP5-1174J21.1, AC008264.4, PDYN, EFCAB9, RPL36AP51, RP5-1052M9.1, AC108938.5,
RP11-760D2.7, ALG1L15P, CT47A12, RPL5P20, HNRNPA3P6, PIANP, RP11-616L12.4, PSMC1P2, RP11-713C19.2, ZYG11A, SF3A3P1, SNRPGP15, SLC6A6P1, RP11-67P15.1, GABRB1, RPL3P11, FMN2, GDF5, DEFB109A, RP11-809N8.5, RPL36AP40, ODAD3, DRC4, RPL23AP83, RP11-687F6.4,
DLX6, FUT5, RP4-775C13.1, RP11-804M7.1, TUBBP2, OR7D2, RP11-440E5.1, RPL7P48, TTC39B, DDX50P1, AMFR, SNRPGP10, LASP1NB, MTATP6P2, RPL12P19, DISP2, COL9A1, RASSF9, FAAP24, RAD51C, FAM47E-STBD1, STARD8, RPS15AP38, TRIM49C, SLC38A7,
RP3-369A17.6, CHCHD3P3, IL23R, COL19A1, HNRNPA3P12, SNAP29, AC073150.6, DUX4L19, BTBD8, CATIP, RPL15P1, LPAR6, ZNF725P, RP11-475C16.1, NEB, ZFYVE16, CIBAR2, AC008686.1, NDUFAF1, PDE10A, CCR6, RP11-179A10.2, TMPRSS11BNL, RPL23AP30, RP11-439L8.2,
ZNF543, DNAAF6, RP11-1012A1.7, SP8, RP11-703I16.3, TAOK2, RP11-367G18.2, CATSPERB, CASP16P, RP11-74D7.1, TMC7, SMIM12, RP11-270C12.3, PRELID2, AC018892.9, ZNF789, RP11-366I13.3, KRT77, LL22NC03-84E4.8, RP11-23A22.1, INMT, LRRIQ1, TPTE2P2, RP11-281O15.2, RP3-391O22.1,
MBD3, RPS4XP13, BMP7, METTL22, RP11-51O6.1, HDAC9, RPS3AP6, SPATA4, LRRC55, OR5F2P, RP1-232L22__B.1, SOX11, ZNF556, EEF1A1P17, CTD-2410N18.5, FBXO48, CCDC13, MSX1, BX255923.2, RP11-110J1.2, RP11-114F3.5, TMCO2, ZNF18, NOVA1, RNF186,
IGSF9, KLHL32, WDR48, GAGE12B, NEDD8-MDP1, POU2AF1, SLC17A8, FOXO3B, NPM1P18, AC073063.10, RPL5P3, ZNF597, CLDN18, RP5-882O7.1, OR5K1, ASB18, RNF215, GSR, COX10, DMAC2L, BNC2, PEX26, HIBCH, TXNDC15, AGGF1P3,
TTC28, RSU1P2, MRPS5, THAP12P7, RP11-382J24.2, NEUROD2, ELFN1, CNTNAP3B, RPL23P2, MED19, ZNF420, CCDC54, KLHL30, TEKT4P2, POLA1, MIXL1, DCUN1D2, SLC13A5, RP4-569D19.5, AGMO, SCD5, MARCHF6, PCDHGA10, SI, SRP9P1,
EPM2A, ECHDC2, WIPF3, NEUROD1, RP11-526D8.7, RP11-421N8.1, TADA3, TECRL, CCDC158, SLITRK2, RBM23, CDC20B, MYOG, AIRIM, RP4-791K14.2, ENO1P4, INSL4, RP11-665C14.1, RP1-288M22.1, RP4-614O4.11, RSBN1L, NFAT5, PRR13P1, AL132640.1, OXER1,
RPL3P1, NXNL2, NMI, HIF3A, CTPS2, BCDIN3D, CSRP2, RP11-532F6.2, SHOX, HYPK, RP1-315G1.1, UBE3C, AC006509.7, MTHFD2P1, CTD-2165H16.3, ZNF114, TUBAP2, MARK1, HTATSF1P1, GALNT16, NOG, GABRR3, RPS6P20, KIF27, LGI1,
ALG10B, SAMD5, ST18, RPL7P21, GOLGA6L7, IKBKB, RP11-632C17__A.1, HSPH1, ZNF705EP, RP13-93L13.2, PRKN, RP11-113I24.1, ANGEL2, CCBE1, RP11-163E9.2, SCIN, PRND, EEF1B2P3, RPSAP48, NUDT7, TMEM40, CNEP1R1, CAMK2B, KRT18P59, HS3ST1,
SPATA21, UEVLD, NEDD4L, EIF4HP1, EEF1A1P22, PRXL2C, U82695.5, COL22A1, FGF12, CTD-2287O16.1, SLC22A5, HEPACAM, RP11-802O23.4, ZNF688, EPHA3, COX19, CELF4, ZFP69B, EYA1, SCYL3, RP11-48B14.1, MANSC1, ELOBP1, DDX23, KIAA1614

Transcription factor: TBP (TATA-box binding protein)
